# retinal telangiectasia

Organism: Xenopus tropicalis
Source: Alliance of Genome Resources disease annotations
Evidence codes: IEA electronic annotation

A group of rare, idiopathic, congenital retinal vascular anomalies affecting the retinal capillaries. It is characterized by dilation and tortuosity of retinal vessels and formation of multiple aneurysms, with different degrees of leakage and exudates emanating from the blood vessels.

Associated genes (4):
- vegfa (vascular endothelial growth factor A): marker via orthology, IEA based on VEGFA (Hsa)
- vegfb (vascular endothelial growth factor B): marker via orthology, IEA based on VEGFA (Hsa)
- crb1 (crumbs 1, cell polarity complex component): implicated via orthology, IEA based on Crb1 (Rno)
- kdr (kinase insert domain receptor): marker via orthology, IEA based on KDR (Hsa)

Identifier: DOID:7736
Synonyms: retinal telangiectases; retinal telangiectasis
Parent terms: is a telangiectasis; is a retinal vascular disease
